Organism: Danio rerio
Source: FishEnrichr library GO Molecular Function 2018
Set type: genes annotated to a Gene Ontology molecular function

Genes (11):
- ptger1a (prostaglandin E receptor 1a (subtype EP1))
- ptger1b (prostaglandin E receptor 1b (subtype EP1))
- ptger1c (prostaglandin E receptor 1c (subtype EP1))
- ptger2a (prostaglandin E receptor 2a (subtype EP2))
- ptger2b (prostaglandin E receptor 2b (subtype EP2))
- ptger3 (prostaglandin E receptor 3 (subtype EP3))
- ptger4a (prostaglandin E receptor 4 (subtype EP4) a)
- ptger4b (prostaglandin E receptor 4 (subtype EP4) b)
- ptger4c (prostaglandin E receptor 4 (subtype EP4) c)
- ptgfr (prostaglandin F receptor (FP))
- ptgir (prostaglandin I2 receptor)

Gene list: prostaglandin receptor activity (GO:0004955)
